PMC7352732 F4
Homo sapiens, Enrichr library PFOCR Pathways 2023

Study: PMC7352732
Set type: genes read from a pathway figure of a published paper
Resource: https://pfocr.wikipathways.org/

Genes (23):
- ADORA1 (adenosine A1 receptor)
- ADRB2 (adrenoceptor beta 2)
- ATF3 (activating transcription factor 3)
- ATF4 (activating transcription factor 4)
- BACH1 (BTB domain and CNC homolog 1)
- CAMKK2 (calcium/calmodulin dependent protein kinase kinase 2)
- CPS1 (carbamoyl-phosphate synthase 1)
- CRTC2 (CREB regulated transcription coactivator 2)
- GAPDH (glyceraldehyde-3-phosphate dehydrogenase)
- GAPDH-PS15
- GPX4 (glutathione peroxidase 4)
- HOXC10 (homeobox C10)
- KEAP1 (kelch like ECH associated protein 1)
- KRAS (KRas proto-oncogene, GTPase)
- LDHA (lactate dehydrogenase A)
- MTOR (mechanistic target of rapamycin kinase)
- PALB2 (partner and localizer of BRCA2)
- PGK1 (phosphoglycerate kinase 1)
- PLAG1 (PLAG1 zinc finger)
- SIK1 (salt inducible kinase 1)
- SIK3 (SIK family kinase 3)
- SLC3A2 (solute carrier family 3 member 2)
- SLC7A11 (solute carrier family 7 member 11)
